# autosomal recessive intellectual developmental disorder 27

Organism: Drosophila melanogaster
Source: Alliance of Genome Resources disease annotations
Evidence codes: IEA electronic annotation

An autosomal recessive intellectual developmental disorder that has material basis in homozygous mutation in the LINS gene (LINS1) on chromosome 15q26.

Associated genes (1):
- lin (lines): implicated via orthology, IEA based on LINS1 (Hsa)

Identifier: DOID:0081193
Synonyms: INTELLECTUAL DISABILITY, AUTOSOMAL RECESSIVE 27; LINS1-related condition; mental retardation, autosomal recessive 27; MRT27
Parent terms: is a autosomal recessive intellectual developmental disorder
